Gene list: myofibril (GO:0030016)
Species: Danio rerio
Database: FishEnrichr library GO Cellular Component 2018
Set type: genes annotated to a Gene Ontology cellular component

Genes (12):
lmod1a lmod1b lmod2a lmod2b lmod3 tmod1 tmod2 tmod4 tnnt2a twf1b twf2 twf2b
